Organism: Homo sapiens
Source: Harmonizome dataset Reactome Pathways 2024
Set type: pathway
Association: protein-pathway associations from curated pathways
Measurement: association by literature curation

Genes (55):
ADRM1, ANAPC1, ANAPC10, ANAPC11, ANAPC15, ANAPC16, ANAPC2, ANAPC4, ANAPC5, ANAPC7, CDC16, CDC20, CDC23, CDC26, CDC27, PSMA1, PSMA2, PSMA3, PSMA4, PSMA5, PSMA6, PSMA7, PSMB1, PSMB2, PSMB3,
PSMB4, PSMB5, PSMB6, PSMB7, PSMC1, PSMC2, PSMC3, PSMC4, PSMC5, PSMC6, PSMD1, PSMD11, PSMD12, PSMD13, PSMD14, PSMD2, PSMD3, PSMD6, PSMD7, PSMD8, PTTG1, RPS27A, SEM1, UBA52, UBB,
UBC, UBE2C, UBE2D1, UBE2E1, UBE2S

Gene set: APC/C:Cdc20 mediated degradation of Securin
Link: https://reactome.org/PathwayBrowser/#/R-HSA-174154
